Organism: Danio rerio
Source: Gene Ontology annotations
Aspect: biological process
Evidence codes: IBA biological aspect of ancestor; IGI genetic interaction; IMP mutant phenotype

Genes annotated directly (2):
- stab2 (stabilin 2): acts upstream of or within, IGI with ZFIN:ZDB-GENO-230908-3 PMID:35247629; IMP PMID:35247629
- ldlra (low density lipoprotein receptor a): acts upstream of or within, IMP PMID:25201834 | involved in, IBA

GO term: receptor-mediated endocytosis involved in cholesterol transport
A receptor-mediated endocytosis process involved in intracellular cholesterol transport.
Identifier: GO:0090118
Parent terms: is a receptor-mediated endocytosis; is a intracellular transport; part of intracellular cholesterol transport
